# cellular response to histamine

Organism: Homo sapiens
Source: miEAA, miRPathDB GO Biological process mature

microRNAs (2):
hsa-miR-26a-1-3p hsa-miR-6731-3p
